Organism: Nakaseomyces glabratus CBS 138
Source: Gene Ontology annotations
Aspect: molecular function
Evidence codes: ISA sequence alignment

Genes annotated directly (1):
- IPC1 (phosphatase PAP2 family protein): enables, ISA PMID:10564728

GO term: inositol phosphoceramide synthase activity
Catalysis of the reaction: phytoceramide + inositol phosphate = inositol phosphoceramide + diacylglycerol.
Identifier: GO:0045140
Synonyms: IPC synthase activity
Parent terms: is a hexosyltransferase activity
